# energy reserve metabolic process

Organism: Homo sapiens
Source: Harmonizome dataset GO Biological Process Annotations 2015
Set type: biological process

The chemical reactions and pathways by which a cell derives energy from stored compounds such as fats or glycogen. (Gene Ontology, GO_0006112)

Genes (150):
- ABCC8 (ATP binding cassette subfamily C member 8)
- ACACA (acetyl-CoA carboxylase alpha)
- ACACB (acetyl-CoA carboxylase beta)
- ACLY (ATP citrate lyase)
- ADCY1 (adenylate cyclase 1)
- ADCY2 (adenylate cyclase 2)
- ADCY3 (adenylate cyclase 3)
- ADCY4 (adenylate cyclase 4)
- ADCY5 (adenylate cyclase 5)
- ADCY6 (adenylate cyclase 6)
- ADCY7 (adenylate cyclase 7)
- ADCY8 (adenylate cyclase 8)
- ADCY9 (adenylate cyclase 9)
- ADGRF5 (adhesion G protein-coupled receptor F5)
- ADRA2A (adrenoceptor alpha 2A)
- ADRA2C (adrenoceptor alpha 2C)
- ADRB1 (adrenoceptor beta 1)
- ADRB3 (adrenoceptor beta 3)
- AGL (amylo-alpha-1,6-glucosidase and 4-alpha-glucanotransferase)
- AGPAT1 (1-acylglycerol-3-phosphate O-acyltransferase 1)
- AKAP5 (A-kinase anchoring protein 5)
- AKT1 (AKT serine/threonine kinase 1)
- AKT2 (AKT serine/threonine kinase 2)
- CACNA1A (calcium voltage-gated channel subunit alpha1 A)
- CACNA1C (calcium voltage-gated channel subunit alpha1 C)
- CACNA1D (calcium voltage-gated channel subunit alpha1 D)
- CACNA1E (calcium voltage-gated channel subunit alpha1 E)
- CACNA2D2 (calcium voltage-gated channel auxiliary subunit alpha2delta 2)
- CHRM3 (cholinergic receptor muscarinic 3)
- CPS1 (carbamoyl-phosphate synthase 1)
- FASN (fatty acid synthase)
- FFAR1 (free fatty acid receptor 1)
- G6PC1 (glucose-6-phosphatase catalytic subunit 1)
- GAA (alpha glucosidase)
- GBE1 (1,4-alpha-glucan branching enzyme 1)
- GCG (glucagon)
- GCGR (glucagon receptor)
- GCK (glucokinase)
- GFPT1 (glutamine--fructose-6-phosphate transaminase 1)
- GFPT2 (glutamine--fructose-6-phosphate transaminase 2)
- GLP1R (glucagon like peptide 1 receptor)
- GNAS (GNAS complex locus)
- GNB1 (G protein subunit beta 1)
- GNB2 (G protein subunit beta 2)
- GNB3 (G protein subunit beta 3)
- GNB4 (G protein subunit beta 4)
- GNG10 (G protein subunit gamma 10)
- GNG11 (G protein subunit gamma 11)
- GNG12 (G protein subunit gamma 12)
- GNG13 (G protein subunit gamma 13)
- GNG2 (G protein subunit gamma 2)
- GNG3 (G protein subunit gamma 3)
- GNG4 (G protein subunit gamma 4)
- GNG5 (G protein subunit gamma 5)
- GNG7 (G protein subunit gamma 7)
- GNG8 (G protein subunit gamma 8)
- GNMT (glycine N-methyltransferase)
- GSK3A (glycogen synthase kinase 3 alpha)
- GSK3B (glycogen synthase kinase 3 beta)
- GYG1 (glycogenin 1)
- GYG2 (glycogenin 2)
- GYS1 (glycogen synthase 1)
- GYS2 (glycogen synthase 2)
- IL6ST (interleukin 6 cytokine family signal transducer)
- INS (insulin)
- IQGAP1 (IQ motif containing GTPase activating protein 1)
- ITPR1 (inositol 1,4,5-trisphosphate receptor type 1)
- ITPR2 (inositol 1,4,5-trisphosphate receptor type 2)
- ITPR3 (inositol 1,4,5-trisphosphate receptor type 3)
- KCNB1 (potassium voltage-gated channel subfamily B member 1)
- KCNC2 (potassium voltage-gated channel subfamily C member 2)
- KCNG2 (potassium voltage-gated channel modifier subfamily G member 2)
- KCNJ11 (potassium inwardly rectifying channel subfamily J member 11)
- KCNS3 (potassium voltage-gated channel modifier subfamily S member 3)
- KL (klotho)
- LEP (leptin)
- LEPR (leptin receptor)
- MARCKS (myristoylated alanine rich protein kinase C substrate)
- MC4R (melanocortin 4 receptor)
- MLX (MAX dimerization protein MLX)
- MLXIPL (MLX interacting protein like)
- MRAP2 (melanocortin 2 receptor accessory protein 2)
- MT3 (metallothionein 3)
- MYC (MYC proto-oncogene, bHLH transcription factor)
- NHLRC1 (NHL repeat containing E3 ubiquitin protein ligase 1)
- NR1D1 (nuclear receptor subfamily 1 group D member 1)
- PCDH12 (protocadherin 12)
- PER2 (period circadian regulator 2)
- PFKFB1 (6-phosphofructo-2-kinase/fructose-2,6-biphosphatase 1)
- PGM1 (phosphoglucomutase 1)
- PGM2 (phosphoglucomutase 2)
- PGM2L1 (phosphoglucomutase 2 like 1)
- PGM5 (phosphoglucomutase 5)
- PHKA1 (phosphorylase kinase regulatory subunit alpha 1)
- PHKA2 (phosphorylase kinase regulatory subunit alpha 2)
- PHKB (phosphorylase kinase regulatory subunit beta)
- PHKG1 (phosphorylase kinase catalytic subunit gamma 1)
- PHKG2 (phosphorylase kinase catalytic subunit gamma 2)
- PID1 (phosphotyrosine interaction domain containing 1)
- PKLR (pyruvate kinase L/R)
- PPP1CA (protein phosphatase 1 catalytic subunit alpha)
- PPP1CB (protein phosphatase 1 catalytic subunit beta)
- PPP1CC (protein phosphatase 1 catalytic subunit gamma)
- PPP1R1A (protein phosphatase 1 regulatory inhibitor subunit 1A)
- PPP1R2 (protein phosphatase 1 regulatory inhibitor subunit 2)
- PPP1R3A (protein phosphatase 1 regulatory subunit 3A)
- PPP1R3B (protein phosphatase 1 regulatory subunit 3B)
- PPP1R3C (protein phosphatase 1 regulatory subunit 3C)
- PPP1R3D (protein phosphatase 1 regulatory subunit 3D)
- PPP1R3E (protein phosphatase 1 regulatory subunit 3E)
- PPP2R5D (protein phosphatase 2 regulatory subunit B'delta)
- PRKAA2 (protein kinase AMP-activated catalytic subunit alpha 2)
- PRKAB2 (protein kinase AMP-activated non-catalytic subunit beta 2)
- PRKACA (protein kinase cAMP-activated catalytic subunit alpha)
- PRKACB (protein kinase cAMP-activated catalytic subunit beta)
- PRKACG (protein kinase cAMP-activated catalytic subunit gamma)
- PRKAG2 (protein kinase AMP-activated non-catalytic subunit gamma 2)
- PRKAG3 (protein kinase AMP-activated non-catalytic subunit gamma 3)
- PRKAR1A (protein kinase cAMP-dependent type I regulatory subunit alpha)
- PRKAR1B (protein kinase cAMP-dependent type I regulatory subunit beta)
- PRKAR2A (protein kinase cAMP-dependent type II regulatory subunit alpha)
- PRKAR2B (protein kinase cAMP-dependent type II regulatory subunit beta)
- PRKCA (protein kinase C alpha)
- PRLH (prolactin releasing hormone)
- PYGB (glycogen phosphorylase B)
- PYGL (glycogen phosphorylase L)
- PYGM (glycogen phosphorylase, muscle associated)
- RAP1A (RAP1A, member of RAS oncogene family)
- RAPGEF3 (Rap guanine nucleotide exchange factor 3)
- RAPGEF4 (Rap guanine nucleotide exchange factor 4)
- RPS27A (ribosomal protein S27a)
- SLC25A4 (solute carrier family 25 member 4)
- SLC25A5 (solute carrier family 25 member 5)
- SLC25A6 (solute carrier family 25 member 6)
- SLC2A1 (solute carrier family 2 member 1)
- SLC2A2 (solute carrier family 2 member 2)
- SNAP25 (synaptosome associated protein 25)
- STK11 (serine/threonine kinase 11)
- STK40 (serine/threonine kinase 40)
- STX1A (syntaxin 1A)
- STXBP1 (syntaxin binding protein 1)
- SYT5 (synaptotagmin 5)
- TALDO1 (transaldolase 1)
- TCF7L2 (transcription factor 7 like 2)
- TKT (transketolase)
- UBA52 (ubiquitin A-52 residue ribosomal protein fusion product 1)
- UBB (ubiquitin B)
- UBC (ubiquitin C)
- UGP2 (UDP-glucose pyrophosphorylase 2)
- VAMP2 (vesicle associated membrane protein 2)

Link: http://amigo.geneontology.org/amigo/term/GO:0006112
